Organism: Homo sapiens
Source: Alliance of Genome Resources disease annotations
Evidence codes: IAGP association of genotype and phenotype

Associated genes (1):
- GNAT1 (G protein subunit alpha transducin 1): implicated, IAGP

Disease: congenital stationary night blindness autosomal dominant 3
A congenital stationary night blindness characterized by autosomal dominant inheritance that has material basis in heterozygous mutation in the GNAT1 gene on chromosome 3p21.
Identifier: DOID:0110715
Synonyms: CSNBAD3; Nougaret type congenital stationary night blindness
Parent terms: is a congenital stationary night blindness; is a autosomal dominant disease
